# mesodermal to mesenchymal transition involved in gastrulation

Organism: Canis lupus familiaris
Source: Gene Ontology annotations
Aspect: biological process
Evidence codes: IEA electronic annotation

The epithelial to mesenchymal transition process in which a mesodermal cell loses apical/basolateral polarity, severs intercellular adhesive junctions, degrades basement membrane components and becomes a migratory mesenchymal cell as part of the process of gastrulation.

Genes annotated directly (1):
- TASOR (transcription activation suppressor): involved in, IEA

Identifier: GO:0060809
Parent terms: is a epithelial to mesenchymal transition; is a embryonic morphogenesis; part of gastrulation
